Set: PMC10330983-ab-22-0432-Supplementary-Table-10.pdf-30-ATF6 ATF6
Species: Homo sapiens
Database: Enrichr library Rummagene transcription factors
Study: PMC10330983
Set type: gene sets mined from supplementary tables of open-access papers
Resource: https://rummagene.com/

Genes (11):
- ATF6 (activating transcription factor 6)
- ATP11A (ATPase phospholipid transporting 11A)
- ATP2B2 (ATPase plasma membrane Ca2+ transporting 2)
- ATP8B4 (ATPase phospholipid transporting 8B4 (putative))
- ATRX (ATRX chromatin remodeler)
- AZIN2 (antizyme inhibitor 2)
- B3GALT5 (beta-1,3-galactosyltransferase 5)
- B4GALT5 (beta-1,4-galactosyltransferase 5)
- BACH2 (BACH transcriptional regulator 2)
- BCL2L14 (BCL2 like 14)
- BCL9 (BCL9 transcription coactivator)
